Organism: Canis lupus familiaris
Source: Gene Ontology annotations
Aspect: molecular function
Evidence codes: IBA biological aspect of ancestor; IEA electronic annotation

Genes annotated directly (4):
- MRPS18A (mitochondrial ribosomal protein S18A): enables, IBA; IEA
- MRPS18C (mitochondrial ribosomal protein S18C): enables, IBA; IEA
- UTP23: enables, IBA
- A0A8I3PY96: enables, IBA; IEA

Genes annotated directly: enables, IEA (5):
- A0A8I3MSN1
- A0A8I3PC64
- MAP3K20 (mitogen-activated protein kinase kinase kinase 20)
- RPS13 (ribosomal protein S13)
- RPS3 (ribosomal protein S3)

GO term: small ribosomal subunit rRNA binding
Binding to small ribosomal subunit RNA (SSU rRNA), a constituent of the small ribosomal subunit. In S. cerevisiae, this is the 18S rRNA.
Identifier: GO:0070181
Synonyms: 18S rRNA binding; SSU rRNA binding
Parent terms: is a rRNA binding
